GO term: secretory granule-lysosome fusion
Species: Bos taurus
Database: Gene Ontology annotations
Description: The cellular process that results in the fusion of secretory granules with lysosomes to form crinosomes.
Identifier: GO:0160156
Parent terms: is a vesicle fusion; part of crinophagy
Aspect: biological process
Evidence codes: IBA biological aspect of ancestor

Genes annotated directly (1):
- VAMP7 (vesicle associated membrane protein 7): involved in, IBA
